Organism: Canis lupus familiaris
Source: Gene Ontology annotations
Aspect: biological process
Evidence codes: IBA biological aspect of ancestor; IEA electronic annotation

Genes annotated directly (2):
- TAFA1 (TAFA chemokine like family member 1): involved in, IBA; IEA
- SIX3 (SIX homeobox 3): involved in, IEA

GO term: neuroblast differentiation
The process in which a relatively unspecialized cell acquires specialized features of a neuroblast. There are at least four stages through which the pluripotent cells of epiblast or blastula become neuroblasts.
Identifier: GO:0014016
Parent terms: is a cell differentiation; part of generation of neurons
